Organism: Macaca mulatta
Source: Gene Ontology annotations
Aspect: biological process
Evidence codes: IBA biological aspect of ancestor; IEA electronic annotation

Genes annotated directly (2):
- MVB12A (multivesicular body subunit 12A): involved in, IBA; IEA
- MVB12B (multivesicular body subunit 12B): involved in, IBA; IEA

Genes annotated directly: involved in, IEA (5):
LRSAM1 PDCD6IP CHMP4B TSG101 CHMP5

Further genes annotated to more specific terms (18):
A0A1D5QK65, A0A5F8A6J7, CHMP1B, CHMP2A, CHMP2B, CHMP3, CHMP4A, CHMP4C, CHMP6, CHMP7, SNTB2, TM9SF1, VPS28, VPS37A, VPS37B, VPS37C, VPS4A, VPS4B

GO term: viral budding
A viral process by which enveloped viruses acquire a host-derived membrane enriched in viral proteins to form their external envelope. The process starts when nucleocapsids, assembled or in the process of being built, induce formation of a membrane curvature in the host plasma or organelle membrane and wrap up in the forming bud. The process ends when the bud is eventually pinched off by membrane scission to release the enveloped particle into the lumenal or extracellular space.
Identifier: GO:0046755
Parent terms: is a viral process; part of virion assembly
Child terms with annotated genes: viral budding via host ESCRT complex (22); viral budding from plasma membrane (16)
